GO0009967 positive regulation of signal transduction
Mus musculus, miEAA, miRWalk GO mature

microRNAs (20):
- mmu-let-7b-5p
- mmu-miR-103-3p
- mmu-miR-107-3p
- mmu-miR-124-3p
- mmu-miR-149-5p
- mmu-miR-150-5p
- mmu-miR-16-5p
- mmu-miR-17-5p
- mmu-miR-181a-5p
- mmu-miR-19b-3p
- mmu-miR-20b-5p
- mmu-miR-297a-5p
- mmu-miR-301b-3p
- mmu-miR-324-3p
- mmu-miR-340-5p
- mmu-miR-362-5p
- mmu-miR-425-5p
- mmu-miR-541-5p
- mmu-miR-758-3p
- mmu-miR-93-5p
